GO term: N,N'-diacetylchitobiose import
Species: Escherichia coli K-12
Database: Gene Ontology annotations
Description: The directed movement of N,N'-diacetylchitobiose into a cell or organelle.
Identifier: GO:1902815
Parent terms: is a carbohydrate derivative transport
Aspect: biological process
Evidence codes: IBA biological aspect of ancestor; IDA direct assay; NAS non-traceable author statement

Genes annotated directly (3):
- chbB (N,N'-diacetylchitobiose-specific PTS enzyme IIB component): acts upstream of or within, IDA PMID:10913117 | involved in, NAS PMID:10913117
- chbC (N,N'-diacetylchitobiose-specific PTS enzyme IIC component): acts upstream of or within, IDA PMID:10913117 | involved in, NAS PMID:10913117; IBA
- chbA (N,N'-diacetylchitobiose-specific PTS enzyme IIA component): acts upstream of or within, IDA PMID:10913117 | involved in, NAS PMID:10913117

Complexes and other annotated entities (1):
- N,N'-diacetylchitobiose-specific enzyme II complex: involved in, NAS PMID:10913117
